histone isonicotinyllysine deisonicotinylase activity
Xenopus laevis, Gene Ontology annotations

Catalysis of the reaction: N(6)-isonicotinyl-L-lysyl-[protein] + H2O = isonicotinate + L-lysyl-[protein].

Identifier: GO:0140229
Parent terms: is a histone modifying activity
Aspect: molecular function
Evidence codes: ISS sequence or structural similarity

Genes annotated directly (1):
- hdac3.S (histone deacetylase 3 S homeolog): enables, ISS
